Heyl (hairy/enhancer-of-split related with YRPW motif-like)
Mus musculus, TFLink, small- and large-scale evidence

Targets (1):
- Nppa (natriuretic peptide type A)
